Set: YUHOIN0650
Species: Homo sapiens
Database: Harmonizome dataset DepMap CRISPR Gene Dependency
Description: Melanoma cell line (Cancer Dependency Map)
Link: https://depmap.org/portal/cell_line/ACH-002847
Set type: cell line
Association: gene-cell line associations by sensitivity of cell line to gene knockdown
Measurement: relative cell proliferation

Genes (230):
CNTN5 AAMDC TSKU TENM4 RIGI GPATCH11 GBA2 DCUN1D5 HINT2 OR13J1 CFAP300 DIS3L2 SPAG8 NPR2 OMP CREB3 TASOR TOMM5 TMEM8B MPO TESK1 B3GNT6 APPBP2 ARHGEF39 FRMPD1
MSMP IGHMBP2 TMEM123 EVI2B RNFT1 OMG RNF38 MMP10 KCTD14 GDPD1 EPX FGF19 TPM2 OR2S2 DCAF10 RSF1 SHB MKS1 FBXO10 GRHPR TRPC4AP GAB2 SCX INPP5A THRSP
OR4D1 CRIPT LPO MYO7A RGL1 CUEDC1 CCS SIT1 FAM221B MSI2 MMP1 MAGEC2 MRGPRD DNTTIP1 C19orf12 GPR37L1 WASF2 CGAS TM9SF3 CDK5R1 ZHX3 SLC30A7 HYAL3 USP42 BIRC3
SLC25A24 PRR11 CDC50A ALG6 BIRC2 BCAS3 NREP RNF43 YIPF5 HSF5 LRRC41 IGFBP7 HBS1L CA9 OR4D2 CTRL CTTN XAF1 MCPH1 CWC27 IPO5 ZNF24 CEP120 TRAPPC12 C1orf122
ALG8 ZNF20 MDM4 CYREN GIT2 OLFM4 PTPN4 EBF4 NCBP3 SECISBP2 NLRC5 ZC3HAV1 GSTM1 SPINK2 CFAP91 EVI2A STAT2 RAB33B KHDC3L MRTFB ZNF559 PSME1 PAK1 TSPOAP1 CTAGE1
PPM1D GUCD1 PYCR3 NSRP1 ERAP1 SPOCK2 PAK4 CALD1 GSTM5 FHOD1 PCDHGA3 VEZF1 TRMT9B OR5F1 DIO1 RCBTB1 MICU3 DPM1 ANKRD11 PLSCR3 PIGB KSR1 ZNFX1 LCAT CISD3
PIGU GDPD4 ELMO2 AASDH GNAI2 GFY FADD ZBTB20 IL25 C3orf38 RPL41 NHLH2 SGIP1 FBXL3 DHRS4L2 ACD NCOR1 DPM3 CPNE4 DPM2 CDH2 HDGFL2 MIXL1 WDR6 DOLPP1
CLCA2 QRICH1 PRG3 CFHR3 UBE2L6 PCSK1 OR5B2 ASNSD1 WDFY4 EVPLL HEXIM2 PGM3 CAMLG CBLB TMEM215 VMAC ADGRG3 RECK WRNIP1 GPANK1 CD40 NCOA4 RNF169 LGALS3 GRAMD1A
CRYBB2 NSD2 KIF24 AOAH USP1 C17orf67 CMTM3 TEAD2 MEGF9 TUT7 ITGA5 SPATA6 PIGK MPST THEM5 SELENOH TMEM132E GGNBP2 ZNF707 GTPBP2 MSL1 HOXB1 TRAPPC13 WBP4 INTS13
CYB5D1 NAA80 ACCS SRD5A3 DYNLL2
